# ZDHHC13

Organism: Homo sapiens
Source: miEAA, NPInter precursor

microRNAs (3):
- hsa-mir-122
- hsa-mir-448
- hsa-mir-6838
